Organism: Homo sapiens
Source: Human Phenotype Ontology gene annotations

Genes with this phenotype in their diseases (7):
- KRT10 (keratin 10): epidermolytic hyperkeratosis 2A, autosomal dominant (OMIM:620150, 11/13); epidermolytic hyperkeratosis 2B, autosomal recessive (OMIM:620707, 2/2)
- GJB3 (gap junction protein beta 3): erythrokeratodermia variabilis et progressiva 1 (OMIM:133200, 1/1)
- LMNA (lamin A/C): Restrictive dermopathy (ORPHA:1662, very frequent)
- ZMPSTE24 (zinc metallopeptidase STE24): Restrictive dermopathy (ORPHA:1662, very frequent)
- AKT1 (AKT serine/threonine kinase 1): Proteus syndrome (ORPHA:744, frequent)
- PTEN (phosphatase and tensin homolog): Cowden syndrome (ORPHA:201, very frequent)
- FUCA1 (alpha-L-fucosidase 1): Fucosidosis (ORPHA:349, very frequent)

Phenotype: Generalized hyperkeratosis
Identifier: HP:0005595
Synonyms: Generalised hyperkeratosis; Hyperkeratosis, generalised; Hyperkeratosis, generalized
Parent terms: is a Hyperkeratosis
